Factor: NCAPH2 (non-SMC condensin II complex subunit H2)
Organism: Homo sapiens
Source: GTRD 20.06 (part 4 of 5)
Method: at least one ChIP-seq meta-cluster of the factor in the promoter, -1000 to +100 bp from the transcription start site

Bound genes, continued:
MED31, MED4, MED8, MED9, MEF2A, MEF2C, MEF2C-AS1, MEF2C-AS2, MEF2D, MEGF10, MEGF6, MEGF8, MEGF9, MEI1, MEIG1, MEIOB, MEIOC, MEIOSIN, MEIS1, MEIS1-AS2, MEIS2, MEIS3, MELK, MELTF, MELTF-AS1,
MEMO1, MEMO1P4, MEN1, MEPCE, MERTK, MESD, MESP1, MET, METAP1, METAP1D, METAP2, Metazoa_SRP, METRN, METRNL, METTL1, METTL13, METTL15, METTL21A, METTL22, METTL23, METTL24, METTL25, METTL25B, METTL26, METTL2B,
METTL3, METTL5, METTL6, METTL8, METTL9, MEX3A, MEX3B, MEX3C, MEX3D, MFAP2, MFAP3, MFAP4, MFF, MFF-DT, MFGE8, MFN1, MFN2, MFNG, MFSD1, MFSD11, MFSD12, MFSD2A, MFSD2B, MFSD6L, MFSD8,
MGA, MGAT1, MGAT2, MGAT3, MGAT4A, MGAT4B, MGAT5B, MGC16275, MGLL, MGME1, MGRN1, MGST1, MGST3, MHENCR, MIA2, MIA2-AS1, MIA3, MIAT, MIB1, MIB2, MICA, MICAL2, MICAL3, MICALL1, MICALL2,
MICOS10-DT, MICOS13, MICU2, MICU3, MID2, MIDEAS, MIDEAS-AS1, MIDN, MIEF1, MIEF2, MIEN1, MIER1, MIER2, MIF, MIF4GD, MIF4GD-DT, MIGA1, MIGA2, MIIP, MILIP, MIMS1, MIMS2, MINDY1, MINDY2, MINDY2-DT,
MINDY4, MINK1, MIOS, MIPEP, MIPEPP3, MIPOL1, MIR100HG, MIR10B, MIR1180, MIR1225, MIR1237, MIR1252, MIR1258, MIR1262, MIR1289-1, MIR129-2, MIR1302-3, MIR130AHG, MIR132, MIR137HG, MIR141, MIR1470, MIR149, MIR150, MIR152,
MIR153-1, MIR1538, MIR17HG, MIR181C, MIR181D, MIR1915, MIR1915HG, MIR193A, MIR193B, MIR193BHG, MIR199A1, MIR200C, MIR203B, MIR210, MIR210HG, MIR2113HG, MIR212, MIR219A2HG, MIR219B, MIR22HG, MIR301B, MIR3124, MIR3143, MIR3153, MIR3178,
MIR3181, MIR3186, MIR3187, MIR3188, MIR3190, MIR3193, MIR3195, MIR31HG, MIR320A, MIR34AHG, MIR3613, MIR3621, MIR3659HG, MIR3661, MIR3663, MIR3665, MIR3678, MIR3681HG, MIR375, MIR378D2HG, MIR3912, MIR3913-1, MIR3928, MIR3936HG, MIR3939,
MIR4259, MIR4281, MIR4285, MIR4322, MIR4435-2HG, MIR4449, MIR4453HG, MIR4466, MIR4470, MIR4479, MIR4482, MIR4487, MIR4492, MIR4497, MIR449C, MIR4500HG, MIR4505, MIR4512, MIR4515, MIR4519, MIR4521, MIR4522, MIR4525, MIR4530, MIR4632,
MIR4634, MIR4638, MIR4655, MIR4664, MIR4665, MIR4674, MIR4688, MIR4710, MIR4727, MIR4733, MIR4734, MIR4757, MIR4767, MIR4787, MIR4999, MIR5008, MIR5087, MIR5091, MIR5188, MIR5191, MIR548AL, MIR548AW, MIR5587, MIR5588, MIR561,
MIR5689HG, MIR5695, MIR5696, MIR5708, MIR574, MIR5787, MIR6090, MIR615, MIR638, MIR6515, MIR662, MIR663B, MIR6720, MIR6726, MIR6752, MIR6763, MIR6777, MIR6781, MIR6786, MIR6790, MIR6815, MIR6819, MIR6821, MIR6825, MIR6853,
MIR6859-1, MIR6892, MIR6893, MIR7111, MIR7155, MIR760, MIR762HG, MIR7845, MIR9-1, MIR9-1HG, MIR9-3HG, MIRLET7I, MIRLET7IHG, MIS12, MIS18A, MIS18BP1, MISFA, MISO1, MISP, MISP3, MITF, MIX23, MKI67, MKKS, MKLN1,
MKLN1-AS, MKNK1, MKNK2, MKRN1, MKRN2, MKRN4P, MKS1, MKX, MLC1, MLEC, MLF1, MLF1-DT, MLF2, MLH1, MLLT1, MLLT10, MLLT3, MLLT6, MLNR, MLPH, MLST8, MLX, MLXIP, MLXIPL, MLYCD,
MMAB, MMD, MMD2, MME, MMEL1, MMGT1, MMP11, MMP14, MMP16, MMP17, MMP2, MMP23B, MMP24OS, MMP25, MMP28, MMS19, MMS22L, MN1, MND1, MNMIP1, MNT, MNX1, MOAP1, MOB1A, MOB3A,
MOB3C, MOB4, MOCOS, MOCS1, MOCS2, MOCS2-DT, MOCS3, MOGAT1, MOGAT3, MON1A, MON1B, MON2, MORC1, MORC2, MORC2-AS1, MORC3, MORC4, MORF4L1, MORF4L2, MORN1, MORN3, MORN4, MORN5, MOSMO, MOSPD2,
MOSPD3, MOV10L1, MOXD1, MPC1, MPC1L, MPC2, MPDU1, MPDU1-AS1, MPG, MPHOSPH10, MPHOSPH6, MPHOSPH8, MPHOSPH9, MPI, MPND, MPP1, MPP2, MPP3, MPPE1, MPPED1, MPPED2, MPRIP, MPST, MPV17L, MPV17L2,
MRAP2, MRAS, MRC2, MRFAP1, MRFAP1L1, MRFAP1L2, MRGBP, MRGPRG-AS1, MRI1, MRM1, MRM2, MRM3, MRNIP, MRNIP-DT, MROH1, MROH5, MROH6, MROH8, MRPL11, MRPL12, MRPL14, MRPL15, MRPL16, MRPL18, MRPL19,
MRPL2, MRPL20, MRPL21, MRPL28, MRPL3, MRPL33, MRPL34, MRPL36, MRPL37, MRPL38, MRPL39, MRPL4, MRPL40, MRPL43, MRPL44, MRPL45, MRPL46, MRPL48, MRPL49, MRPL51, MRPL54, MRPL55, MRPL57, MRPL58, MRPL9,
MRPS11, MRPS12, MRPS14, MRPS15, MRPS16, MRPS17, MRPS18B, MRPS2, MRPS21, MRPS24, MRPS25, MRPS26, MRPS27, MRPS30, MRPS30-DT, MRPS31, MRPS31P5, MRPS33, MRPS34, MRPS35, MRPS5, MRPS6, MRPS7, MRPS9, MRRF,
MRS2, MRTFB, MRTO4, MSANTD1, MSANTD2, MSANTD2-AS1, MSANTD3, MSANTD4, MSC, MSC-AS1, MSH3, MSH5, MSH5-SAPCD1, MSH6, MSI1, MSI2, MSL1, MSL2, MSL3, MSL3P1, MSLN, MSMO1, MSMP, MSN, MSRB1,
MST1, MST1R, MSTO1, MSX1, MSX2, MT-CYB, MT-ND5, MT-RNR1, MT-TF, MT-TH, MT-TL2, MT-TP, MT-TS2, MT1E, MT1F, MT1X, MT2A, MTA1, MTA1-DT, MTA2, MTA3, MTAP, MTCH1, MTCH2, MTCL1,
MTCL2, MTCO3P12, MTCP1, MTCYBP18, MTDH, MTERF1, MTERF2, MTERF3, MTERF4, MTF1, MTF2, MTFMT, MTFP1, MTFR1L, MTFR2, MTG1, MTG2, MTHFD1, MTHFD1L, MTHFD2, MTHFD2L, MTHFR, MTHFS, MTHFSD, MTIF3,
MTLN, MTMR1, MTMR10, MTMR12, MTMR14, MTMR2, MTMR4, MTMR7, MTMR9, MTMR9LP, MTNAP1, MTND5P11, MTND6P4, MTNR1A, MTNR1B, MTOR, MTPN, MTR, MTRES1, MTREX, MTRF1L, MTRFR, MTRR, MTSS1, MTSS2,
MTURN, MTUS1, MTUS1-DT, MTUS2, MTX1, MTX2, MUC1, MUC5B, MUS81, MUTYH, MVB12A, MVB12B, MVK, MX1, MXD1, MXD3, MXD4, MXI1, MXRA7, MXRA8, MYADM, MYB, MYBBP1A, MYBL2, MYBPC2,
MYC, MYCBP, MYCBP2, MYCBP2-AS1, MYCBPAP, MYCL, MYCN, MYCNOS, MYD88, MYDGF, MYEF2, MYG1, MYH11, MYH14, MYH7B, MYH9, MYH9-DT, MYL11, MYL12-AS1, MYL12A, MYL12B, MYL6, MYL6B, MYL6B-AS1, MYL9,
MYLIP, MYLK, MYNN, MYO10, MYO15A, MYO15B, MYO18A, MYO19, MYO1B, MYO1C, MYO1D, MYO1F, MYO3A, MYO5A, MYO5C, MYO6, MYO7A, MYO9A, MYO9B, MYOCD, MYOM2, MYORG, MYPOP, MYRF, MYRIP,
MYSM1, MYZAP, MZF1, MZT1, MZT2A, MZT2B, N4BP1, N4BP2, NAA10, NAA15, NAA20, NAA35, NAA38, NAA40, NAA50, NAA60, NAA80, NAAA, NAALADL2, NAB1, NAB2, NABP1, NABP2, NACAD, NACC1,
NACC2, NADK, NADK2, NADSYN1, NAE1, NAGA, NAGK, NAGLU, NAGPA, NAGPA-AS1, NAGS, NAIF1, NALCN, NALF1, NALF2, NALT1, NAMPT, NAMPT-AS1, NANOS1, NANOS3, NANP, NANS, NAP1L1, NAP1L3, NAP1L4,
NAPA, NAPEPLD, NAPG, NAPRT, NARF, NARF-AS2, NARS1, NARS2, NAT10, NAT14, NAT16, NAT9, NATD1, NAV1, NAV2, NAXE, NAXEP1, NBEA, NBEAL1, NBN, NBPF1, NBPF11, NBPF12, NBPF14, NBPF15,
NBPF25P, NBPF3, NBPF9, NCALD, NCAM1-AS2, NCAM2, NCAN, NCAPD2, NCAPD3, NCAPG, NCAPG2, NCAPH, NCAPH2, NCBP1, NCBP2, NCBP2AS2, NCBP3, NCDN, NCK1, NCK1-DT, NCK2, NCKAP1, NCKAP5L, NCKIPSD, NCLN,
NCMAP, NCOA1, NCOA2, NCOA3, NCOA5, NCOA6, NCOA7, NCOR1, NCOR2, NCR3LG1, NCS1, NDE1, NDEL1, NDFIP2, NDFIP2-AS1, NDNF, NDOR1, NDRG1, NDRG2, NDRG3, NDRG4, NDST1, NDST2, NDST3, NDUFA10,
NDUFA11, NDUFA12, NDUFA13, NDUFA2, NDUFA3, NDUFA6, NDUFA6-DT, NDUFA7, NDUFA8, NDUFAB1, NDUFAF1, NDUFAF3, NDUFAF4, NDUFAF5, NDUFAF6, NDUFAF8, NDUFB1, NDUFB10, NDUFB11, NDUFB2, NDUFB2-AS1, NDUFB3, NDUFB7, NDUFB9, NDUFC1,
NDUFC2, NDUFC2-KCTD14, NDUFS1, NDUFS2, NDUFS3, NDUFS7, NDUFS8, NDUFV1, NDUFV1-DT, NDUFV2, NDUFV2-AS1, NDUFV3, NEAT1, NEBL, NECAB1, NECAB2, NECAB3, NECAP2, NECTIN1, NECTIN2, NECTIN3, NEDD1, NEDD4, NEDD4L, NEFH,
NEFL, NEFM, NEGR1, NEIL1, NEIL2, NEIL3, NEK1, NEK11, NEK2, NEK2-DT, NEK3, NEK4, NEK4P2, NEK5, NEK6, NEK7, NEK8, NEK9, NELFA, NELFB, NELFCD, NELFE, NELL1, NELL2, NEMP1,
NEMP2, NEMP2-DT, NENF, NEO1, NEPRO-AS1, NET1, NETO2, NEU1, NEU3, NEU4, NEURL1, NEURL1B, NEURL2, NEURL3, NEURL4, NEUROG2, NEUROG2-AS1, NEUROG3, NEXN, NF1, NF2, NFASC, NFAT5, NFATC1, NFATC2,
NFATC3, NFATC4, NFE2L1, NFE2L1-DT, NFE2L2, NFE2L3, NFIA, NFIB, NFIC, NFIL3, NFIX, NFKB1, NFKB2, NFKBIA, NFKBIB, NFKBID, NFKBIE, NFKBIZ, NFRKB, NFS1, NFU1, NFX1, NFYB, NFYC, NGEF,
NGFR, NGLY1, NGRN, NHEJ1, NHERF2, NHLRC1, NHLRC2, NHLRC3, NHP2, NHS, NHSL1, NHSL3, NIBAN2, NIBAN3, NICN1, NID1, NID2, NIFK, NIFK-AS1, NIM1K, NIN, NINJ2-AS1, NIP7, NIPA1, NIPA2,
NIPAL1, NIPAL2, NIPAL4, NIPBL, NIPSNAP1, NIPSNAP2, NISCH, NIT1, NIT2, NKAIN1, NKAIN2, NKAIN4, NKD1, NKD2, NKILA, NKIRAS1, NKIRAS2, NKPD1, NKRF, NKTR, NKX1-2, NKX2-1, NKX2-8, NKX6-1, NKX6-2,
NLE1, NLGN1, NLGN2, NLGN3, NLK, NLN, NLRC5, NLRX1, NMD3, NME2, NME3, NME4, NME5, NME6, NME7, NME9, NMNAT1, NMRAL1, NMRK1, NMRK2, NMT1, NMT2, NMU, NMUR1, NNT,
NOB1, NOC2L, NOC3L, NOC4L, NOD1, NOD2, NOG, NOL10, NOL11, NOL12, NOL3, NOL4, NOL4L, NOL4L-AS1, NOL7, NOL8, NOL9, NOM1, NOMO2, NOMO3, NOP14, NOP16, NOP2, NOP53, NOP56,
NOP9, NORAD, NOS1AP, NOS3, NOTCH1, NOTCH2NLA, NOTUM, NOVA1, NOVA1-DT, NOVA2, NOX4, NOX5, NOXA1, NOXO1, NPAS1, NPAS2, NPAS3, NPAS4, NPAT, NPC1, NPC2, NPDC1, NPEPPS, NPEPPSP1, NPFFR1,
NPHP1, NPHP3, NPHP3-ACAD11, NPHP3-AS1, NPHP4, NPHS1, NPIPB2, NPL, NPLOC4, NPM1, NPM3, NPNT, NPPB, NPR3, NPRL2, NPRL3, NPTN, NPTX2, NPTXR, NPW, NPY, NPY1R, NPY5R, NQO1, NQO1-DT,
NQO2, NQO2-AS1, NR0B1, NR0B2, NR1D2, NR1H2, NR1H3, NR1I2, NR2C1, NR2C2, NR2E1, NR2F1, NR2F1-AS1, NR2F2, NR2F6, NR3C1, NR3C2, NR4A1, NR4A2, NR5A1, NR5A2, NR6A1, NRARP, NRAS, NRAV,
NRBF2, NRBP1, NRCAM, NRDC, NRDE2, NREP, NRF1, NRG1, NRG2, NRG4, NRGN, NRIP1, NRIP3, NRIP3-DT, NRK, NRL, NRM, NRN1, NRN1L, NRP1, NRP2, NRROS, NRSN2, NRSN2-AS1, NRXN1,
NRXN2, NRXN3, NSD1, NSD2, NSD3, NSDHL, NSFL1C, NSL1, NSMAF, NSMCE2, NSMCE3, NSMCE4A, NSMF, NSRP1, NSUN2, NSUN3, NSUN5P1, NSUN6, NT5C, NT5C1A, NT5C3A, NT5C3B, NT5DC2, NT5DC3, NT5E,
NT5M, NTAN1, NTAQ1, NTF3, NTF4, NTHL1, NTM, NTMT1, NTN1, NTN3, NTN4, NTNG1, NTNG2, NTPCR, NTRK1, NTRK2, NTRK3, NTSR1, NUAK2, NUB1, NUBP1, NUBP2, NUBPL, NUCB2, NUCLEOLIN,
NUDC, NUDCD2, NUDCD3, NUDT1, NUDT10, NUDT11, NUDT12, NUDT14, NUDT16-DT, NUDT16L1, NUDT17, NUDT18, NUDT19, NUDT2, NUDT22, NUDT3, NUDT4, NUDT6, NUDT7, NUDT9, NUF2, NUFIP1, NUMA1, NUMA1-AS1, NUMBL,
NUP133, NUP153, NUP160, NUP188, NUP205, NUP214, NUP37, NUP43, NUP50, NUP50-DT, NUP54, NUP58, NUP62, NUP85, NUP88, NUP93, NUP93-DT, NUP98, NUSAP1, NUTF2, NUTM2A-AS1, NUTM2B-AS1, NVL, NXF1, NXN,
NXNL2, NXPE3, NXPH1, NXPH2, NXPH3, NXPH4, NXT1, NXT2, NYAP1, OAF, OARD1, OAS3, OAT, OAZ1, OAZ2, OAZ3, OBSCN, OBSCN-AS1, OBSL1, OCA2, OCEL1, OCIAD1, OCLN, OCRL, ODAD1,
ODC1, ODF2, ODF2L, ODR4, OFD1, OGA, OGDH, OGDHL, OGFOD1, OGFOD2, OGFOD3, OGFR, OGFRL1, OGG1, OIP5, OIP5-AS1, OLA1, OLFM1, OLFM2, OLFML2A, OLFML2B, OLIG1, OLIG2, OMA1, ONECUT2,
OPA1, OPA3, OPLAH, OPN3, OPRD1, OPRL1, OPTN, ORAI2, ORAI3, ORC2, ORC3, ORC5, ORC6, ORMDL1, ORMDL2, ORMDL3, OSBP2, OSBPL10, OSBPL11, OSBPL1A, OSBPL3, OSBPL5, OSBPL6, OSBPL8, OSBPL9,
OSCAR, OSCP1, OSER1, OSER1-DT, OSGEP, OSGIN2, OSM, OSMR, OSR2, OST4, OSTF1, OSTM1, OTOP2, OTUB1, OTUD1, OTUD3, OTUD4, OTUD5, OTUD7A, OTUD7B, OTULIN, OTULIN-DT, OTULINL, OTX1, OVCA2,
OVOL2, OVOS2P, OXA1L, OXGR1, OXLD1, OXR1, OXSM, OXSR1, OXT, OXTR, P2RX2, P2RX4, P2RX6, P2RY2, P3H1, P3H2, P3H2-AS1, P3H3, P3H4, P4HA1, P4HA2, P4HA3, P4HB, P4HTM, PA2G4,
PAAF1, PABIR2, PABIR3, PABPC1, PABPC1L, PABPC4, PABPC4L, PABPN1, PACC1, PACRG, PACRGL, PACS1, PACS2, PACSIN1, PACSIN2, PACSIN3, PADI2, PAFAH1B1, PAFAH1B3, PAG1, PAH, PAICS, PAIP1, PAIP2, PAK1,
PAK2, PAK3, PAK4, PAK5, PALB2, PALD1, PALLD, PALM, PALM2, PALM2AKAP2, PALM3, PALS1, PALS2, PAM, PAM16, PAN2, PAN3, PANK1, PANK1-AS1, PANK2, PANK3, PANK4, PANX1, PANX2, PAPLN,
PAPOLA, PAPOLB, PAPSS1, PAPSS2, PAQR3, PAQR4, PAQR5, PAQR5-DT, PAQR8, PAQR9, PAQR9-AS1, PARAIL, PARD3, PARD3B, PARD6A, PARD6B, PARG, PARGP1, PARK7, PARL, PARM1, PARN, PARP1, PARP10, PARP12,
PARP16, PARP2, PARP3, PARP4, PARP6, PARP8, PARP9, PARPBP, PARS2, PARVA, PARVB, PASD1, PASK, PATJ, PATL1, PATL1-DT, PATL2, PATZ1, PAWR, PAWRP1, PAX1, PAX2, PAX5, PAX6, PAX7,
PAX8, PAX8-AS1, PAXBP1, PAXBP1-AS1, PAXIP1, PAXIP1-DT, PBK, PBRM1, PBX1, PBX2, PBX3, PBX4, PC, PCBD1, PCBD2, PCBP1, PCBP1-AS1, PCBP2, PCBP3, PCBP4, PCCA, PCCB, PCDH1, PCDH10, PCDH10-DT,
PCDH17, PCDH18, PCDH19, PCDH7, PCDH9, PCDHA11, PCDHAC1, PCDHGC3, PCGF1, PCGF2, PCGF3, PCGF3-AS1, PCGF5, PCGF6, PCID2, PCIF1, PCK2, PCLAF, PCM1, PCMT1, PCMTD1, PCMTD2, PCNA, PCNP, PCNT,
PCNX1, PCNX2, PCNX4, PCNX4-DT, PCOLCE, PCOLCE-AS1, PCOLCE2, PCSK1N, PCSK4, PCSK5, PCSK6, PCSK7, PCTP, PCYOX1, PCYOX1L, PCYT1A, PCYT2, PDAP1, PDCD2, PDCD2L, PDCD2P1, PDCD5, PDCD6, PDCD6IP, PDCD6IPP2,
PDCL3, PDE1B, PDE2A, PDE2A-AS1, PDE3A, PDE3B, PDE4A, PDE4B, PDE4C, PDE4D, PDE4D-AS1, PDE5A, PDE6B, PDE6D, PDE7A, PDE7B-AS1, PDE8A, PDE9A, PDGFA, PDGFA-DT, PDGFB, PDGFC, PDGFD, PDGFRA, PDHA1,
PDHB, PDHX, PDIA3, PDIA4, PDIA5, PDIA6, PDIK1L, PDK1, PDK2, PDK3, PDK4, PDLIM1, PDLIM2, PDLIM3, PDLIM4, PDLIM5, PDLIM7, PDP1, PDPK1, PDPN, PDPR, PDPR2P, PDS5A, PDS5B, PDSS1,
PDSS2, PDXDC1, PDXDC2P, PDXDC2P-NPIPB14P, PDXK, PDXP, PDXP-DT, PDZD11, PDZD2, PDZD4, PDZD7, PDZD8, PDZD9, PDZRN4, PEA15, PEAK1, PEAR1, PECR, PEDS1, PEDS1-UBE2V1, PEF1, PEG10, PELI1, PELI2, PELI3,
PELO-AS1, PELP1, PELP1-DT, PEMT, PENK, PEPD, PER1, PER2, PER3, PERM1, PES1, PET117, PEX1, PEX10, PEX11B, PEX11G, PEX14, PEX2, PEX26, PEX3, PEX5, PEX5L, PFAS, PFDN2, PFDN4,
PFKFB2, PFKFB3, PFKFB3-AS1, PFKFB4, PFKL, PFKM, PFKP, PFN1, PFN2, PFN3, PFN4, PGAM1, PGAM2, PGAM5, PGAP1, PGAP2, PGAP3, PGAP6, PGBD1, PGBD2, PGBD4, PGBD5, PGCKA1, PGD, PGF,
PGGHG, PGK1, PGLS, PGLS-DT, PGLYRP1, PGM1, PGM2, PGM2L1, PGM3, PGM5, PGM5P2, PGM5P3-AS1, PGP, PGPEP1, PGPEP1L, PGR, PGRMC1, PGRMC2, PGS1, PHACTR2, PHACTR3, PHAF1, PHC1, PHC2, PHETA1,
PHETA2, PHF1, PHF10, PHF11, PHF12, PHF13, PHF19, PHF2, PHF20L1, PHF21A, PHF21B, PHF23, PHF24, PHF5A, PHF6, PHF7, PHF8, PHIP, PHKA1, PHKB, PHKG2, PHLDA1, PHLDA1-AS1, PHLDA3, PHLDB1,
PHLDB2, PHLDB3, PHLPP1, PHLPP2, PHOSPHO1, PHOSPHO2, PHOX2A, PHPT1, PHRF1, PHTF1, PHTF2, PHYH, PHYKPL, PI16, PI4K2B, PI4KA, PI4KAP1, PI4KB, PIAS1, PIAS3, PIAS4, PIBF1, PICALM, PICART1, PICK1,
PIDD1, PIERCE1, PIERCE2, PIEZO1, PIEZO2, PIF1, PIGA, PIGC, PIGG, PIGH, PIGN, PIGO, PIGO-AS1, PIGP, PIGQ, PIGS, PIGT, PIGU, PIGV, PIGW, PIGX, PIGZ, PIH1D1, PIK3AP1, PIK3C2A,
PIK3CA, PIK3CA-DT, PIK3CB, PIK3CD, PIK3CD-AS2, PIK3IP1, PIK3R1, PIK3R2, PIK3R3, PIK3R5, PIK3R5-DT, PIKFYVE, PIM1, PIM2, PIM3, PIMREG, PIN1, PIN1-DT, PINK1, PINX1, PIP4K2A, PIP4K2B, PIP4K2C, PIP4P1, PIP4P2,
PIP5K1B, PIP5K1C, PIP5KL1, PIPOX, PIR, PISD, PITHD1, PITPNA, PITPNA-AS1, PITPNC1, PITPNM1, PITPNM2, PITPNM3, PITRM1, PITX1, PITX1-AS1, PITX2, PITX3, PIWIL1, PIWIL4, PIWIL4-AS1, PJA1, PJA2, PJVK, PKD1,
PKD1-AS1, PKD1P6, PKD2, PKD2L2, PKDCC, PKIA, PKIG, PKM, PKMYT1, PKN1, PKN2, PKNOX1, PKNOX2-DT, PKP2, PKP3, PKP4, PLA2G12A, PLA2G15, PLA2G4E-AS1, PLA2G6, PLAA, PLAAT3, PLAAT5, PLAC8, PLAC9,
PLAG1, PLAGL1, PLAGL2, PLAT, PLAU, PLAUR, PLBD2, PLCB2, PLCB3, PLCB4, PLCD1, PLCD3, PLCG1, PLCH2, PLCL2, PLCXD1, PLCXD2, PLD1, PLD3, PLD6, PLEC, PLEKHA1, PLEKHA2, PLEKHA3, PLEKHA5,
PLEKHA7, PLEKHA8, PLEKHB1, PLEKHB2, PLEKHF1, PLEKHF2, PLEKHG1, PLEKHG2, PLEKHG4, PLEKHG4B, PLEKHG5, PLEKHG6, PLEKHH1, PLEKHH3, PLEKHJ1, PLEKHM1, PLEKHM1P1, PLEKHM2, PLEKHM3, PLEKHN1, PLEKHO1, PLEKHO2, PLGRKT, PLIN2, PLIN3,
PLIN5, PLK1, PLK2, PLK3, PLK4, PLK5, PLLP, PLOD1, PLOD2, PLOD3, PLPBP, PLPP1, PLPP2, PLPP3, PLPP5, PLPPR1, PLPPR2, PLPPR3, PLPPR5, PLS1, PLS3, PLSCR1, PLSCR2, PLSCR3, PLSCR4,
PLTP, PLXDC1, PLXDC2, PLXNA1, PLXNA2, PLXNA3, PLXNA4, PLXNB1, PLXNB2, PLXNB3, PLXNC1, PLXND1, PMAIP1, PMEL, PMEPA1, PMF1, PMF1-BGLAP, PML, PMM1, PMP22, PMPCA, PMS1, PMS2, PMS2P3, PMS2P4,
PMS2P7, PNCK, PNKD, PNKP, PNLDC1, PNMA1, PNMA2, PNMA3, PNMA5, PNMA8A, PNMA8B, PNMT, PNO1, PNP, PNPLA2, PNPLA3, PNPLA4, PNPLA6, PNPLA7, PNPLA8, PNPO, PNPT1, PNRC1, PNRC1-DT, PNRC2,
POC1A, PODN, PODNL1, PODXL, PODXL2, POFUT1, POFUT2, POFUT3, POFUT4, POGK, POGLUT1, POGLUT2, POGLUT3, POGZ, POLA2, POLB, POLD1, POLD2, POLD3, POLD4, POLDIP2, POLDIP3, POLE, POLE2, POLE3,
POLE4, POLG, POLG-DT, POLG2, POLH, POLI, POLK, POLL, POLM, POLN, POLR1A, POLR1B, POLR1C, POLR1E, POLR2B, POLR2C, POLR2D, POLR2E, POLR2F, POLR2H, POLR2I, POLR2J, POLR2J3-UPK3BL2, POLR2J4, POLR2L,
POLR2M, POLR3B, POLR3C, POLR3D, POLR3E, POLR3F, POLR3G, POLR3H, POLR3K, POLRMT, POM121, POM121C, POM121L2, POMC, POMGNT1, POMGNT2, POMK, POMP, POMT1, POMT2, PON2, POP1, POP5, POP7, POPDC1,
POPDC1-AS1, POPDC3, POR, PORCN, PORCN-DT, POTEH, POU2AF3, POU2F1, POU2F2, POU2F3, POU3F1, POU3F2, POU3F3, POU4F1, POU4F2, POU6F1, PPA1, PPA2, PPAN, PPAN-P2RY11, PPARA, PPARD, PPARG, PPARGC1B, PPAT,
PPATP1, PPCDC, PPCS, PPDPF, PPEF1, PPFIA1, PPFIA2, PPFIA3, PPFIA4, PPFIBP2, PPHLN1, PPIA, PPIB, PPIC, PPID, PPIE, PPIEL, PPIF, PPIL2, PPIL4, PPIL6, PPM1A, PPM1B, PPM1D, PPM1E,
PPM1F, PPM1G, PPM1H, PPM1J, PPM1K, PPM1K-DT, PPM1L, PPM1M, PPM1N, PPP1CA, PPP1CB, PPP1CC, PPP1R10, PPP1R12A, PPP1R12A-AS1, PPP1R12C, PPP1R13B, PPP1R13B-DT, PPP1R13L, PPP1R14A, PPP1R14B, PPP1R14B-AS1, PPP1R14C, PPP1R15B, PPP1R16A,
PPP1R16B, PPP1R18, PPP1R1A, PPP1R1B, PPP1R2, PPP1R21, PPP1R26, PPP1R2B, PPP1R35, PPP1R35-AS1, PPP1R37, PPP1R3B, PPP1R3D, PPP1R3E, PPP1R3F, PPP1R3G, PPP1R42, PPP1R7, PPP1R8, PPP1R9A, PPP1R9B, PPP2CA, PPP2CB, PPP2R1B, PPP2R2A,
PPP2R2B, PPP2R2D, PPP2R3A, PPP2R3B, PPP2R3C, PPP2R5A, PPP2R5B, PPP2R5C, PPP2R5D, PPP2R5E, PPP3CA, PPP3CA-DT, PPP3CB-AS1, PPP3CC, PPP3R1, PPP4C, PPP4R1, PPP4R3A, PPP4R3B, PPP4R3B-DT, PPP4R4, PPP5C, PPP5D1P, PPP6C, PPP6R2,
PPP6R3, PPT1, PPT2, PPT2-EGFL8, PPWD1, PQBP1, PRADC1, PRAF2, PRAG1, PRAME, PRAME-AS, PRANCR, PRC1, PRCD, PRCP, PRDM1, PRDM10, PRDM10-DT, PRDM11, PRDM14, PRDM15, PRDM16, PRDM2, PRDM4, PRDM5,
PRDM6, PRDM6-AS1, PRDM8, PRDX1, PRDX2, PRDX3, PRDX4, PRDX5, PRDX6, PREB, PRELID1, PRELID2, PRELID3A, PRELID3B, PREP, PREPL, PREX1, PREX2, PRICKLE1, PRICKLE2, PRICKLE2-DT, PRICKLE3, PRIM1, PRIMA1, PRIMPOL,
PRKAA1, PRKAA2, PRKAB1, PRKAB1-AS1, PRKAB2, PRKACA, PRKACB, PRKAG1, PRKAG2, PRKAR1A, PRKAR1B, PRKAR2A, PRKAR2A-AS1, PRKAR2B, PRKCA, PRKCD, PRKCE, PRKCG, PRKCH, PRKCH-AS1, PRKCI, PRKCQ, PRKCQ-AS1, PRKCSH, PRKCZ,
PRKCZ-DT, PRKD2, PRKD3, PRKD3-DT, PRKDC, PRKG1, PRKG1-AS1, PRKG2, PRKN, PRKRA, PRKRIP1, PRMT1, PRMT2, PRMT2IP, PRMT3, PRMT6, PRMT7, PRMT8, PRMT9, PROCA1, PRODHLP, PROK2, PROM1, PRORP, PRORSD1P,
PROS1, PROSER1, PROSER2, PROSER3, PROX1, PROX1-AS1, PRPF3, PRPF39, PRPF39-DT, PRPF40A, PRPF40B, PRPF6, PRPF8, PRPH, PRPS2, PRPSAP1, PRPSAP2, PRR12, PRR14, PRR14L, PRR15, PRR16, PRR18, PRR22, PRR29,
PRR29-AS1, PRR3, PRR35, PRR4, PRR5, PRR5-ARHGAP8, PRR5L, PRRC1, PRRC2B, PRRG1, PRRG3, PRRG4, PRRT1, PRRT2, PRRT3, PRRT3-AS1, PRRT4, PRRX2-AS1, PRSS12, PRSS16, PRSS21, PRSS22, PRSS23, PRSS27, PRSS3,
PRSS30P, PRSS35, PRSS42P, PRSS56, PRSS57, PRTFDC1, PRTG, PRUNE1, PRUNE2, PRXL2A, PRXL2B, PRXL2C, PSAT1, PSCA, PSD, PSD2, PSD2-AS1, PSD3, PSD4, PSEN1, PSEN2, PSIP1, PSKH1, PSMA1, PSMA5,
PSMA7, PSMB10, PSMB2, PSMB3, PSMB4, PSMB5, PSMB8, PSMB9, PSMC2, PSMC3, PSMC3IP, PSMC4, PSMC5, PSMC6, PSMD1, PSMD11, PSMD12, PSMD13, PSMD14, PSMD14-DT, PSMD2, PSMD4, PSMD5, PSMD6, PSMD7-DT,
PSMD8, PSMD9, PSME1, PSME2, PSME3, PSME3IP1, PSME4, PSMF1, PSMG1, PSMG2, PSMG3, PSMG3-AS1, PSMG4, PSPC1, PSPH, PSRC1, PSTK, PSTPIP1, PSTPIP2, PTAR1, PTBP1, PTBP2, PTBP3, PTCD1, PTCD3,
PTCH1, PTCH2, PTCHD1, PTCHD4, PTDSS1, PTDSS2, PTEN, PTENP1, PTENP1-AS, PTGDR, PTGDS, PTGER1, PTGER2, PTGER3, PTGER4, PTGES2, PTGES2-DT, PTGES3L, PTGES3L-AARSD1, PTGFR, PTGIS, PTGR2, PTGR3, PTGS2, PTH1R,
PTH2, PTH2R, PTHLH, PTK2, PTK2B, PTK6, PTK7, PTMA, PTMS, PTOV1, PTOV1-AS1, PTOV1P1, PTP4A1, PTP4A2, PTP4A3, PTPA, PTPDC1, PTPMT1, PTPN1, PTPN11, PTPN12, PTPN13, PTPN14, PTPN18, PTPN2,
PTPN21, PTPN23, PTPN23-DT, PTPN3, PTPN4, PTPN5, PTPN6, PTPN9, PTPRA, PTPRB, PTPRCAP, PTPRD, PTPRD-AS1, PTPRD-DT, PTPRF, PTPRG, PTPRG-AS1, PTPRH, PTPRJ, PTPRK, PTPRM, PTPRN, PTPRO, PTPRS, PTPRU,
PTPRZ1, PTRH1, PTRHD1, PTTG1, PTTG1IP, PUDP, PUF60, PUM1, PUM2, PURA, PURB, PURG, PURPL, PUS7, PUS7L, PUSL1, PVALB, PVR, PVT1, PWP1, PWP2, PWWP2A, PWWP2B, PWWP3A, PXDN,
PXK, PXMP2, PXN, PXN-AS1, PXT1, PXYLP1, PYCR1, PYCR2, PYCR3, PYDC1, PYGL, PYGO1, PYGO2, PYM1, PYROXD1, PYY, PYY2, QARS1, QDPR, QKI, QNG1, QPCT, QPCTL, QPRT, QRFPR,
QRICH1, QRICH2, QSER1, QSOX1, QSOX2, QTGAL, QTMAN-AS1, QTRT1, R3HCC1, R3HCC1L, R3HDM2, R3HDM2-DT, R3HDM4, R3HDML-AS1, RAB10, RAB11A, RAB11B, RAB11B-AS1, RAB11FIP1, RAB11FIP2, RAB11FIP3, RAB11FIP4, RAB11FIP5, RAB12, RAB13,
RAB14, RAB15, RAB18, RAB1A, RAB1B, RAB20, RAB22A, RAB24, RAB26, RAB27A, RAB27B, RAB28, RAB29, RAB2A, RAB2B, RAB33B, RAB33B-AS1, RAB34, RAB35, RAB35-AS1, RAB37, RAB39A, RAB3D, RAB3GAP2, RAB3IL1,
RAB40B, RAB40C, RAB42, RAB4A, RAB4A-AS1, RAB4B, RAB5A, RAB5C, RAB5IF, RAB6A, RAB6B, RAB6D, RAB7A, RAB8A, RAB8B, RAB9A, RAB9B, RABAC1, RABEP1, RABEP2, RABEPK, RABGAP1, RABGAP1L, RABGAP1L-DT, RABGEF1,
RABGGTA, RABGGTB, RABL2A, RABL2B, RABL6, RAC1, RAC2, RAC3, RACGAP1, RACK1, RAD1, RAD17, RAD18, RAD21, RAD21-AS1, RAD21L1, RAD23A, RAD23B, RAD50, RAD51, RAD51-AS1, RAD51B, RAD51C, RAD51D, RAD52,
RAD54L, RAD9A, RAD9B, RADIL, RAE1, RAET1E-AS1, RAET1G, RAET1K, RAF1, RAG1, RAI1, RAI14, RAI2, RALA, RALB, RALBP1, RALGAPA1, RALGAPA1P1, RALGAPA2, RALGAPB, RALGDS, RALGPS1, RALY, RALYL, RAMP1,
RAMP2, RAMP2-AS1, RAN, RANBP1, RANBP10, RANBP17, RANBP2, RANBP9, RANGAP1, RANGRF, RAP1A, RAP1B, RAP1GAP, RAP1GAP2, RAP2A, RAP2B, RAP2C, RAP2C-AS1, RAPGEF1, RAPGEF3, RAPGEF4, RAPGEF4-AS1, RAPGEF5, RAPGEF6, RAPGEFL1,
RAPH1, RARA, RARG, RARRES2, RARS2, RASA1, RASA4, RASA4B, RASAL1, RASAL2, RASAL2-AS1, RASAL3, RASD1, RASD2, RASGEF1A, RASGEF1B, RASGEF1C, RASGRF1, RASGRF2, RASGRP1, RASGRP2, RASIP1, RASL11A, RASL11B, RASSF1,
RASSF1-AS1, RASSF3, RASSF3-AS1, RASSF4, RASSF5, RASSF7, RASSF8, RASSF8-AS1, RB1, RB1-DT, RB1CC1, RBBP4, RBBP5, RBBP6, RBBP7, RBBP8, RBBP8NL, RBBP9, RBCK1, RBFA, RBFOX2, RBFOX3, RBKS, RBL2, RBM10,
RBM11, RBM12, RBM14, RBM15, RBM15-AS1, RBM15B, RBM17, RBM18, RBM20, RBM22, RBM25, RBM26, RBM26-AS1, RBM3, RBM33, RBM33-DT, RBM34, RBM38, RBM39, RBM39P1, RBM42, RBM43, RBM44, RBM45, RBM47,
RBM48, RBM4B, RBM5, RBM6, RBM7, RBMS1, RBMS3, RBMX2, RBP1, RBPJ, RBPMS, RBPMS-AS1, RBPMS2, RBSN, RBX1, RC3H1-DT, RC3H2, RCAN1, RCAN2, RCAN2-DT, RCAN3, RCBTB1, RCC1, RCC2, RCCD1,
RCE1, RCHY1, RCL1, RCN1, RCN2, RCN3, RCOR1, RCOR2, RCOR3, RDH10, RDH13, REC8, RECQL4, RECQL5, REEP1, REEP2, REEP3, REEP4, REEP5, REEP6, REL, RELA, RELB, RELL1, RELL2,
RELN, RELT, REN, RENBP, REPIN1, REPIN1-AS1, REPS1, REPS2, RER1, RERE, RERG, RESF1, RESP18, REST, RETREG1, RETREG2, RETREG3, REV1, REV3L, REX1BD, REXO1, REXO2, REXO4, REXO5, RF02164,
RFC1, RFC2, RFC4, RFC5, RFESD, RFFL, RFK, RFNG, RFPL2, RFT1, RFTN1, RFWD3, RFX1, RFX2, RFX3, RFX5, RFX5-AS1, RFX6, RFX7, RFXANK, RGCC, RGL1, RGL2, RGL3, RGMA,
RGMB, RGMB-AS1, RGN, RGP1, RGPD8, RGS10, RGS11, RGS12, RGS14, RGS16, RGS17, RGS19, RGS2, RGS20, RGS3, RGS5, RGS6, RGS7, RGS9, RHBDD1, RHBDD2, RHBDD3, RHBDF1, RHBDF2, RHBDL1,
RHBDL3, RHBG, RHCE, RHCG, RHEB, RHEBL1, RHNO1, RHOA, RHOB, RHOBTB1, RHOBTB2, RHOBTB3, RHOC, RHOF, RHOG, RHOQ, RHOT1, RHOT2, RHOXF1P1, RHOXF1P2, RHPN1, RHPN1-AS1, RHPN2, RIBC1, RIBC2,
RIC1, RIC8A, RIC8B, RICTOR, RIDA, RIIAD1, RILP, RILPL1, RILPL2, RIMKLB, RIMOC1, RIMS1, RIMS2, RIMS3, RIMS4, RIN1, RIN3, RING1, RINL, RINT1, RIOK1, RIOK3, RIOX1, RIOX2, RIPK1,
RIPK2, RIPOR1, RIPOR2, RIPOR3, RIPPLY2, RIPPLY3, RIT1, RITA1, RLF, RLIG1, RMC1, RMDN1, RMDN2, RMDN3, RMI1, RMI2, RMND1, RMND5A, RMND5B, RMP24, RMP64, RMRP, RN7SK, RN7SKP11, RN7SKP114,
RN7SKP175, RN7SL181P, RN7SL2, RN7SL266P, RN7SL32P, RN7SL471P, RN7SL484P, RN7SL521P, RN7SL525P, RN7SL600P, RN7SL685P, RN7SL774P, RN7SL832P, RNA5S11, RNA5S12, RNA5S17, RNA5SP121, RNA5SP131, RNA5SP152, RNA5SP155, RNA5SP18, RNA5SP19, RNA5SP21, RNA5SP245, RNA5SP283,
RNA5SP532, RNA5SP77, RNASE11, RNASE4, RNASEH1, RNASEH1-DT, RNASEH2A, RNASEH2B, RNASEH2C, RNASEK, RNASEK-C17orf49, RNASET2, RND2, RND3, RNF10, RNF103, RNF103-CHMP3, RNF11, RNF111, RNF113A, RNF114, RNF115, RNF121, RNF123, RNF126,
RNF13, RNF130, RNF135, RNF138, RNF139-DT, RNF14, RNF141, RNF144A, RNF144B, RNF145, RNF146, RNF14P3, RNF150, RNF152, RNF157, RNF157-AS1, RNF166, RNF167, RNF168, RNF170, RNF175, RNF180, RNF182, RNF185, RNF187,
RNF19A, RNF19B, RNF2, RNF207, RNF208, RNF212, RNF213, RNF213-AS1, RNF214, RNF215, RNF216, RNF216P1, RNF217, RNF220, RNF224, RNF227, RNF24, RNF31, RNF32, RNF32-DT, RNF38, RNF4, RNF40, RNF44, RNF6,
RNF7, RNFT1, RNFT1-DT, RNFT2, RNGTT, RNH1, RNLS, RNMT, RNPEP, RNPEPL1, RNPS1, RNU1-1, RNU1-2, RNU11, RNU12, RNU2-37P, RNU2-63P, RNU4-1, RNU4-2, RNU4ATAC, RNU5A-1, RNU5B-1, RNU5D-1, RNU5E-1, RNU5F-1,
RNU6-1, RNU6-1028P, RNU6-1105P, RNU6-140P, RNU6-2, RNU6-327P, RNU6-7, RNU6-8, RNU6-826P, RNU6-9, RNU6-92P, RNU6ATAC, RNU7-1, RNVU1-15, RNVU1-2, RNVU1-21, RNVU1-22, RNVU1-28, RNVU1-2A, RNVU1-31, RNVU1-34, RNVU1-6, RNY3, RO60, ROBO1,
ROBO2, ROBO3, ROCK1, ROCK1P1, ROCK2, ROGDI, ROM1, ROMO1, ROPN1L, ROR1, ROR2, RORA, RORA-AS1, RORB, ROSSALIND, RP2, RP9, RP9P, RPA1, RPAIN, RPAP1, RPAP2, RPE, RPF2, RPGR,
RPGRIP1, RPH3A, RPH3AL, RPL10, RPL10A, RPL10P15, RPL12, RPL12P7, RPL13, RPL13A, RPL13P12, RPL13P5, RPL14, RPL15, RPL17, RPL17-C18orf32, RPL18, RPL18A, RPL19, RPL21, RPL21P23, RPL21P43, RPL22, RPL23, RPL23A,
RPL23AP5, RPL23AP7, RPL23AP79, RPL23AP82, RPL24, RPL26, RPL26L1, RPL26L1-AS1, RPL27, RPL27A, RPL29, RPL3, RPL31, RPL35, RPL35A, RPL36, RPL36AL, RPL37, RPL37A, RPL37A-DT, RPL39, RPL39L, RPL3L, RPL4, RPL41,
RPL5, RPL6, RPL7, RPL7A, RPL7AP8, RPL8, RPLP0, RPLP1, RPLP2, RPN1, RPN2, RPP21, RPP25L, RPP30, RPP38, RPP38-DT, RPP40, RPPH1, RPRD1A, RPRD1B, RPRD2, RPRM, RPRML, RPS10, RPS10-NUDT3,
RPS11, RPS12, RPS14, RPS15, RPS15A, RPS16, RPS17, RPS19, RPS19BP1, RPS2, RPS20, RPS21, RPS21-DT, RPS23, RPS24, RPS26, RPS26P23, RPS27, RPS27A, RPS27L, RPS28, RPS29, RPS2P1, RPS2P40, RPS2P46,
RPS2P7, RPS2P8, RPS3, RPS3A, RPS4X, RPS4XP16, RPS5, RPS6, RPS6KA1, RPS6KA2, RPS6KA3, RPS6KA4, RPS6KA5, RPS6KB2, RPS6KC1, RPS6KL1, RPS7, RPS8, RPSAP31, RPSAP52, RPTOR, RPUSD2, RPUSD3, RPUSD4, RRAGA,
RRAGC-DT, RRAGD, RRAS, RRAS2, RRBP1, RREB1, RRM2, RRM2B, RRN3, RRN3P1, RRP1, RRP12, RRP1B, RRP36, RRP7A, RRP7BP, RRP8, RRP9, RRS1-DT, RSAD1, RSAD2, RSBN1, RSBN1L, RSL1D1, RSPH1,
RSPH1-DT, RSPH14, RSPH3, RSPH6A, RSPO1, RSPO2, RSPO3, RSPRY1, RSRC1, RSRP1, RSU1, RTBDN-AS1, RTEL1, RTEL1-TNFRSF6B, RTF1, RTF2, RTKN, RTKN2, RTL10, RTL5, RTL8A, RTL8B, RTL8C, RTN1, RTN2,
RTN3, RTN4, RTN4R, RTN4RL1, RTN4RL2, RTRAF, RTTN, RUBCN, RUBCNL, RUFY1, RUFY1-AS1, RUFY2, RUFY3, RUFY4, RUMY1, RUNDC1, RUNDC3A, RUNDC3B, RUNX1T1, RUNX2, RUNX3, RUSC1, RUSC1-AS1, RUSC2, RUSF1,
RUSF1-DT, RUVBL1-AS1, RUVBL2, RWDD1, RWDD2A, RWDD3, RWDD3-DT, RWDD4, RXRA, RXYLT1, RYK, RYR2, RYR3, RYR3-DT, S100A10, S100A11, S100A2, S100PBP, S1PR1, S1PR2, S1PR3, S1PR5, SAAL1, SAC3D1, SACK1B,
SACK1D, SACK1F, SACK1G, SACK1H, SACM1L, SAE1, SAFB, SAFB2, SALL1, SALL2, SALL3, SALL4, SAMD11, SAMD12, SAMD13, SAMD14, SAMD15, SAMD3, SAMD4A, SAMD4B, SAMD5, SAMD8, SAMTOR, SANBR, SAP130,
SAP18, SAP25, SAP30, SAP30-DT, SAP30L, SAP30L-AS1, SAR1A, SAR1B, SARAF, SARM1, SARNP, SARS1, SARS2, SART1, SASS6, SAT1, SAT1-DT, SATB1, SATB2, SATB2-AS1, SAXO1, SAXO2, SAXO3, SAXO5, SAXO6,
SAYSD1, SBDS, SBDSP1, SBF1, SBF2, SBF2-AS1, SBK1, SBNO1, SBNO1-AS1, SBNO2, SC5D, SCAANT1, SCAF1, SCAF11, SCAF4, SCAF8, SCAI, SCAMP1, SCAMP1-AS1, SCAMP2, SCAMP3, SCAMP4, SCAMP5, SCAP, SCAPER,
SCARB1, SCARB2, SCARF1, SCARF2, SCARNA13, SCARNA16, SCARNA17, SCD, SCFD1, SCLT1, SCLY, SCMH1, SCMH1-DT, SCML1, SCML2, SCN1B, SCN4B, SCN5A, SCN8A, SCN9A, SCNN1A, SCNN1D, SCNN1G, SCO1, SCO2,
SCOC, SCP2, SCPEP1, SCRIB, SCRN1, SCRN2, SCRN3, SCT, SCUBE1, SCUBE3, SCYL1, SCYL3, SDAD1P1, SDC1, SDC3, SDC4, SDCBP, SDCBP2-AS1, SDCCAG8, SDE2, SDF2L1, SDF4, SDHAF2, SDHAF3, SDHAP1,
SDHAP2, SDHAP3, SDHB, SDHC, SDHD, SDK1, SDK2, SDR39U1, SEC11A, SEC11C, SEC13, SEC14L1, SEC14L2, SEC14L4, SEC14L5, SEC1P, SEC22A, SEC22C, SEC23A, SEC23A-AS1, SEC23B, SEC24A, SEC24B, SEC24B-AS1, SEC24D
